Disease: nuclear type mitochondrial complex I deficiency 8
Species: Xenopus tropicalis
Database: Alliance of Genome Resources disease annotations
Description: A nuclear type mitochondrial complex I deficiency that has material basis in homozygous or compound heterozygous mutation in the NDUFS3 gene on chromosome 11p11.2.
Identifier: DOID:0112081
Synonyms: MC1DN8; NDUFS3-RELATED CONDITION
Parent terms: is a autosomal recessive disease; is a nuclear type mitochondrial complex I deficiency
Evidence codes: IEA electronic annotation

Associated genes (1):
- ndufs3 (NADH:ubiquinone oxidoreductase core subunit S3): implicated via orthology, IEA based on NDUFS3 (Hsa)
